GO term: sulfate transmembrane transport
Species: Rattus norvegicus
Database: Gene Ontology annotations
Description: The directed movement of sulfate across a membrane.
Identifier: GO:1902358
Synonyms: sulphate transport
Parent terms: is a inorganic anion transport; is a transmembrane transport; is a sulfur compound transport
Aspect: biological process
Evidence codes: IBA biological aspect of ancestor; IDA direct assay; IEA electronic annotation; ISO sequence orthology

Genes annotated directly (17):
- Abcg2 (ATP binding cassette subfamily G member 2): acts upstream of or within, ISO
- Racgap1 (Rac GTPase-activating protein 1): involved in, ISO
- Slc13a1 (solute carrier family 13 member 1): acts upstream of or within, ISO | involved in, IDA PMID:7690140; IBA
- Slc13a4 (solute carrier family 13 member 4): involved in, IEA
- Slc25a10 (solute carrier family 25 member 10): involved in, IBA
- Slc26a1 (solute carrier family 26 member 1): acts upstream of or within, ISO | involved in, IDA PMID:8300633; IEA; IBA; ISO
- Slc26a10 (solute carrier family 26, member 10): involved in, IBA
- Slc26a11 (solute carrier family 26 member 11): involved in, IEA; IBA; ISO
- Slc26a2 (solute carrier family 26 member 2): involved in, IDA PMID:9575183; IEA; IBA; ISO
- Slc26a3 (solute carrier family 26 member 3): involved in, IEA; IBA
- Slc26a4 (solute carrier family 26 member 4): involved in, IEA; IBA
- Slc26a5 (solute carrier family 26 member 5): involved in, IEA; IBA
- Slc26a6 (solute carrier family 26 member 6): involved in, IEA; IBA; ISO
- Slc26a7 (solute carrier family 26 member 7): involved in, IBA; IEA; ISO
- Slc26a8 (solute carrier family 26 member 8): involved in, IBA; IEA; ISO
- Slc26a9 (solute carrier family 26 member 9): involved in, IBA
- Ucp2 (uncoupling protein 2): involved in, IEA
